Set: Inadequate arch length for tooth size
Species: Homo sapiens
Database: Enrichr library DisGeNET
Set type: genes associated with a disease
Resource: https://www.disgenet.org

Genes (57):
- FBN1 (fibrillin 1)
- SATB2 (SATB homeobox 2)
- TRIM37 (tripartite motif containing 37)
- ZMPSTE24 (zinc metallopeptidase STE24)
- SETD5 (SET domain containing 5)
- RPL10 (ribosomal protein L10)
- PLOD1 (procollagen-lysine,2-oxoglutarate 5-dioxygenase 1)
- MASP1 (MBL associated serine protease 1)
- BBS4 (Bardet-Biedl syndrome 4)
- EDNRA (endothelin receptor type A)
- FGFR1 (fibroblast growth factor receptor 1)
- MED12 (mediator complex subunit 12)
- ROR2 (ROR family WNT receptor 2)
- IL1RAPL1 (interleukin 1 receptor accessory protein like 1)
- ATP6V1E1 (ATPase H+ transporting V1 subunit E1)
- AMER1 (APC membrane recruitment protein 1)
- SOX5 (SRY-box transcription factor 5)
- FGFR2 (fibroblast growth factor receptor 2)
- NOTCH3 (notch receptor 3)
- ATR (ATR checkpoint kinase)
- SETBP1 (SET binding protein 1)
- TECPR2 (tectonin beta-propeller repeat containing 2)
- NSDHL (NAD(P) dependent 3-beta-hydroxysteroid dehydrogenase NSDHL)
- FLCN (folliculin)
- RPS6KA3 (ribosomal protein S6 kinase A3)
- NAA10 (N-alpha-acetyltransferase 10, NatA catalytic subunit)
- MKKS (MKKS centrosomal shuttling protein)
- TRPS1 (transcriptional repressor GATA binding 1)
- LGI4 (leucine rich repeat LGI family member 4)
- TAF6 (TATA-box binding protein associated factor 6)
- CBS (cystathionine beta-synthase)
- GJA1 (gap junction protein alpha 1)
- SNX14 (sorting nexin 14)
- POLD1 (DNA polymerase delta 1, catalytic subunit)
- LMNA (lamin A/C)
- C12orf57 (chromosome 12 open reading frame 57)
- SCARF2 (scavenger receptor class F member 2)
- SMS (spermine synthase)
- TRIO (trio Rho guanine nucleotide exchange factor)
- DVL1 (dishevelled segment polarity protein 1)
- NONO (non-POU domain containing octamer binding)
- PLCB4 (phospholipase C beta 4)
- DSE (dermatan sulfate epimerase)
- WNT5A (Wnt family member 5A)
- DHCR7 (7-dehydrocholesterol reductase)
- FREM2 (FRAS1 related extracellular matrix 2)
- PEX6 (peroxisomal biogenesis factor 6)
- SDCCAG8 (SHH signaling and ciliogenesis regulator SDCCAG8)
- FRAS1 (Fraser extracellular matrix complex subunit 1)
- GNAI3 (G protein subunit alpha i3)
- FGFR3 (fibroblast growth factor receptor 3)
- GRIP1 (glutamate receptor interacting protein 1)
- BBS1 (Bardet-Biedl syndrome 1)
- CREBBP (CREB binding lysine acetyltransferase)
- EP300 (EP300 lysine acetyltransferase)
- BCOR (BCL6 corepressor)
- BANF1 (barrier to autointegration nuclear assembly factor 1)
